microRNA set: mir-455
Organism: Rattus norvegicus
Source: miEAA, miRBase Family precursor

microRNAs (1):
- rno-mir-455
